Organism: Homo sapiens
Source: miEAA, miRTarBase mature

microRNAs (20):
- hsa-miR-1-3p
- hsa-miR-517b-3p
- hsa-miR-3135b
- hsa-miR-4317
- hsa-miR-4766-5p
- hsa-miR-504-3p
- hsa-miR-517a-3p
- hsa-miR-3652
- hsa-miR-4536-3p
- hsa-miR-5191
- hsa-miR-100-5p
- hsa-miR-186-5p
- hsa-miR-3682-5p
- hsa-miR-122-5p
- hsa-miR-517c-3p
- hsa-miR-4430
- hsa-miR-143-5p
- hsa-miR-455-3p
- hsa-miR-1252-5p
- hsa-miR-124-3p

microRNA set: THAP2
